# positive regulation of isotype switching to IgG isotypes

Organism: Canis lupus familiaris
Source: Gene Ontology annotations
Aspect: biological process
Evidence codes: IEA electronic annotation; ISS sequence or structural similarity

Any process that activates or increases the frequency, rate or extent of isotype switching to IgG isotypes.

Genes annotated directly (4):
- MLH1 (mutL homolog 1): involved in, IEA
- PAXIP1 (PAX interacting protein 1): involved in, IEA
- MSH2 (mutS homolog 2): involved in, IEA
- IL4 (interleukin 4): involved in, ISS

Identifier: GO:0048304
Synonyms: positive regulation of class switch recombination to IgG isotypes; positive regulation of class switching to IgG isotypes; positive regulation of isotype switch recombination to IgG isotypes; up regulation of isotype switching to IgG isotypes; up-regulation of isotype switching to IgG isotypes; upregulation of isotype switching to IgG isotypes
Parent terms: is a positive regulation of isotype switching; is a regulation of isotype switching to IgG isotypes
Regulates: positively regulates isotype switching to IgG isotypes
